Organism: Caenorhabditis elegans
Source: WormEnrichr library GO Molecular Function 2018
Set type: genes annotated to a Gene Ontology molecular function

Genes (14):
- abce-1 (ABC transporter, class E)
- alkb-1 (Fe2OG dioxygenase domain-containing protein)
- F02E9.7 (Tartrate-resistant acid phosphatase type 5)
- fat-5 (Delta(9)-fatty-acid desaturase fat-5)
- fat-6 (Delta(9)-fatty-acid desaturase fat-6)
- fat-7 (Delta(9)-fatty-acid desaturase fat-7)
- frh-1 (Frataxin, mitochondrial)
- ftn-1 (Ferritin)
- ftn-2 (Ferritin)
- glb-6 (Globin-like protein 6)
- iscu-1 (NIF system FeS cluster assembly NifU N-terminal domain-containing protein)
- jmjc-1 (Bifunctional lysine-specific demethylase and histidyl-hydroxylase NO66)
- lpd-8
- Y54G11A.9 (Core domain-containing protein)

Set: iron ion binding (GO:0005506)
